Organism: Mus musculus
Source: miEAA, GO Annotations indirect mature

microRNAs (38):
- mmu-miR-466n-3p
- mmu-miR-669m-3p
- mmu-miR-760-5p
- mmu-miR-875-5p
- mmu-miR-295-3p
- mmu-miR-343
- mmu-miR-1894-5p
- mmu-miR-3089-5p
- mmu-miR-291a-3p
- mmu-miR-19b-3p
- mmu-miR-302b-3p
- mmu-miR-5098
- mmu-miR-23a-3p
- mmu-miR-294-3p
- mmu-miR-302d-3p
- mmu-miR-1195
- mmu-miR-467g
- mmu-miR-693-3p
- mmu-miR-466a-3p
- mmu-miR-125b-5p
- mmu-miR-709
- mmu-miR-466d-3p
- mmu-miR-302a-3p
- mmu-miR-1930-5p
- mmu-miR-146a-5p
- mmu-miR-3473c
- mmu-miR-129-5p
- mmu-miR-466e-3p
- mmu-miR-155-5p
- mmu-miR-351-5p
- mmu-miR-669f-3p
- mmu-miR-5116
- mmu-miR-3082-3p
- mmu-miR-125a-5p
- mmu-miR-297b-3p
- mmu-miR-3102-3p
- mmu-miR-105
- mmu-miR-3086-3p

microRNA set: response to type I interferon (GO:0034340)
